positive regulation of fat cell differentiation
Gallus gallus, Gene Ontology annotations

Any process that activates or increases the frequency, rate or extent of adipocyte differentiation.

Identifier: GO:0045600
Synonyms: positive regulation of adipocyte cell differentiation; positive regulation of adipocyte differentiation; up regulation of fat cell differentiation; up-regulation of fat cell differentiation; upregulation of fat cell differentiation
Parent terms: is a positive regulation of cell differentiation; is a regulation of fat cell differentiation
Regulates: positively regulates fat cell differentiation
Aspect: biological process
Evidence codes: IBA biological aspect of ancestor; IEA electronic annotation

Genes annotated directly (2):
- SYAP1 (synapse associated protein 1): involved in, IBA; IEA
- WDFY2 (WD repeat and FYVE domain containing 2): involved in, IBA; IEA

Genes annotated directly: involved in, IEA (12):
- A0A8V0YBI2
- ADIRF (adipogenesis regulatory factor)
- ASXL2 (additional sex combs like 2, transcriptional regulator)
- CDS1 (CDP-diacylglycerol synthase 1)
- CEBPB (CCAAT/enhancer binding protein beta)
- CMKLR1 (chemerin chemokine-like receptor 1)
- LPL (lipoprotein lipase)
- LRP5 (LDL receptor related protein 5)
- NOCT (nocturnin)
- SH3PXD2B (SH3 and PX domains 2B)
- ZBTB32 (zinc finger and BTB domain containing 32)
- ZC3H12A (zinc finger CCCH-type containing 12A)
